microRNA set: tRNA dihydrouridine synthase activity (GO:0017150)
Species: Mus musculus
Database: miEAA, GO Annotations indirect mature

microRNAs (2):
mmu-miR-125b-5p, mmu-miR-466i-3p
